# dol-P-Man:Man(5)GlcNAc(2)-PP-Dol alpha-1,3-mannosyltransferase activity

Organism: Mus musculus
Source: Gene Ontology annotations
Aspect: molecular function
Evidence codes: IBA biological aspect of ancestor; IEA electronic annotation; ISO sequence orthology; ISS sequence or structural similarity

Catalysis of the reaction: an alpha-D-Man-(1->2)-alpha-D-Man-(1->2)-alpha-D-Man-(1->3)-[alpha-D-Man-(1->6)]-beta-D-Man-(1->4)-beta-D-GlcNAc-(1->4)-alpha-D-GlcNAc-diphospho-di-trans,poly-cis-dolichol + a di-trans,poly-cis-dolichyl beta-D-mannosyl phosphate = an alpha-D-Man-(1->2)-alpha-D-Man-(1->2)-alpha-D-Man-(1->3)-[alpha-D-Man-(1->3)-alpha-D-Man-(1->6)]-beta-D-Man-(1->4)-beta-D-GlcNAc-(1->4)-alpha-D-GlcNAc-diphospho-di-trans,poly-cis-dolichol + a di-trans,poly-cis-dolichyl phosphate + H+.

Genes annotated directly (1):
- Alg3 (ALG3 alpha-1,3- mannosyltransferase): enables, IEA; ISS; IBA; ISO

Identifier: GO:0052925
Parent terms: is a alpha-1,3-mannosyltransferase activity; is a GlcNAc(2)-PP-Dol mannosyltransferase activity
